# ZNF138 (zinc finger protein 138)

Organism: Homo sapiens
Source: ChEA3 tissue library, heart
Content: genes co-expressed with the factor in samples of this tissue

Co-expressed genes (300):
ESCO1, ICE2, ZNF681, ZNF678, MBTD1, SUV39H2, FLVCR1, INTS2, MPHOSPH9, MIS18BP1, MAPK8, ZNF254, SMARCAD1, NUDT21, ZNF107, ZNF737, ZNF644, ZGRF1, WDR35, CPSF6, FAM135A, CCNT2, ZNF551, ZSCAN12, LRP6,
PTBP2, IREB2, RNF138, AASDH, ZMYM1, PDS5B, ARID2, ZNF606, GSTCD, SF3B1, U2SURP, ANAPC1, RFX3, KLHL23, N4BP2, CCDC138, PANK3, ZNF451, MIB1, ZBTB34, ZNF43, JMJD1C, CEP162, MTF2, ETNK1,
PPP4R3A, ZBTB10, ZNF776, SPATA7, ATL2, ARL5B, DNA2, SELENOI, ZNF850, MRPL42, SMAD2, TOPBP1, EIF4B, TFAM, FUBP1, MSH6, CDKAL1, RANBP2, NDC1, GPBP1, NUP155, RBM12, SMAD5, ANGEL2, SCML2,
DENND11, ZNF721, BMPR1A, DZIP3, RBM27, ZNF708, ABHD17B, ZNF207, NUP205, LIFR, MIER3, PMS1, XRCC2, RLF, TXNDC16, CENPC, THOC1, ZFP62, MAGI3, ZFP14, ZNF627, REST, MSL2, RAD54B, SIKE1,
ZNF660, MSH2, SP4, MEX3C, TUT4, ZNF92, ZNF195, FANCL, LIN54, GPATCH2, FAM169A, NUP160, TNKS, ZIK1, THUMPD1, PWWP2A, HACE1, DENND4C, HAUS6, FZD3, RALGPS2, TIA1, CEP57, GMPS, CRNKL1,
ZNF426, TPP2, ATF7IP, XPO1, DCLRE1A, ADAM22, WDR75, APAF1, TBC1D31, NUP58, NUP153, PRR14L, RBAK, KIAA1143, USP1, ARFGEF1, ZNF85, SUDS3, BCLAF1, MTPAP, ZNF268, TRMT11, MLH3, ZNF614, SLX4IP,
BAG4, QSER1, ZNF141, RBM26, ZNF443, ZDBF2, SACM1L, KIAA1586, ZNF33A, ZBTB33, EXOSC2, ZNF480, RNGTT, ZNF33B, VMA21, ZNF714, XRCC5, LRPPRC, ICE1, LRRC40, PTAR1, PPAT, CEP290, WAPL, RAPGEF6,
PIK3R4, CASD1, UBXN7, ZNF836, ESCO2, ZNF518B, GEN1, THAP12, KRABD5, ATAD2B, ZNF431, ZNF594, MCM8, BTAF1, CCDC14, OTUD3, TBC1D32, BRIP1, SRFBP1, RP11-255H23.2, ZNF286A, VPS54, SLC60A2, ADGRL2, ZFYVE16,
GPALPP1, ARHGAP19, MATR3, ZNF124, TPR, TRIM36, PAN3, E2F5, PRPF39, USP9X, BDP1, ITGB3BP, GXYLT1, TOP2B, SKIL, WDR19, TTI1, SMC3, YOD1, ZSCAN29, ZNF12, UTP20, ZNF84, PALS2, ZNF329,
CSRNP3, ZBTB6, HNRNPR, TTK, ZRANB3, DMTF1, STRBP, ZNF616, NUP50, NUFIP2, ZFP82, S100PBP, CEP95, SRBD1, PIBF1, BTBD7, ZNF146, ELF2, RNF168, CKAP5, RBL1, PIK3C3, ZNF214, SAXO6, ABI2,
GUF1, TMPO, RSBN1, SETD2, LMBR1, PYGO1, CEP192, ELMOD2, SPATA6, TP53BP1, ZNF623, ZNF121, VEZT, MEIOC, TIGD4, MED17, RTTN, DDX18, ZNF595, ZNF184, ZNF792, NIPBL, LGR4, CEP43, CDC7,
SENP5, RAD51B, DYNC2H1, SPICE1, RP11-382A20.3, TTC17, FANCD2, ATF2, C4orf46, NCBP1, ARHGAP12, RANBP17, SLC30A6, CENPK, ETAA1, H1-3, ZNF180, ZNF669, SETDB1, PURG, KLHL15, KMT5B, UBN2, ZFYVE9, ERI2
